# Valine biosynthesis

Organism: Mus musculus
Source: PANTHER Pathway, Enrichment Map gene sets
Note: members projected from human orthologs

Genes (3):
- Bcat1 (branched chain aminotransferase 1, cytosolic)
- Bcat2 (branched chain aminotransferase 2, mitochondrial)
- Hacl2 (2-hydroxyacyl-CoA lyase 2)

Identifier: P02785
